Rxra (retinoid X receptor alpha) (part 3 of 5)
Mus musculus, TFLink, small- and large-scale evidence

Targets, continued:
Npr2, Cdhr2, Akr1d1, Pcdhac2, Disc1, Nol9, Mtmr14, Dixdc1, Cln6, Angel1, Gsta5, Rnf125, Rapgef4, Gm28778, Gltpd2, Cited1, Bmp10, Oas1f, St8sia4, Psmd6, Bhlhe40, Gulo, Rtl8b, Chek2, Canx,
Itgax, Pde7a, Icam5, Malsu1, Dgkd, Zfp830, Kcnab3, Tmem40, Zfp346, Dusp13, Sirt6, Cpeb3, Ino80c, Smoc1, Dok4, Ube2l6, Pnldc1, Usp21, 1700028K03Rik, Copg1, Cacna1f, Gpr108, Rasa1, Gm11149, Bmx,
Npat, Celf2, Nprl3, Cfap97d2, Caskin2, Pkn1, Tmem9, Ptpn18, Fhod3, Dclre1c, Atp4a, Micu2, Cenpo, Agxt, Cntnap2, Prcp, Spsb1, Gm527, Ms4a6c, Zfp970, Mecom, Tzmp1, Ccl11, Lrrc1, Syncrip,
Or10al7, Ctsw, Ly96, Tpm1, Ctc1, Atn1, Lynx1, Fam193b, Gpr141, Yipf7, Otud7a, Csnk2a2, Gm10306, Hacd3, Myh7, Ccl12, Nup133, Thoc1, Tmem258, Psmb1, Panx1, Cyb5b, Smad5, Aldh1l2, Rnf38,
Plet1, Serpinb9c, Mcm4, Rnf112, Tmem39b, Dnaaf6, Rcor1, Gm6871, Lyrm2, Neurl3, Plp2, Or5b3, Lca5l, Pou4f2, Ptpro, Mrpl49, Polr2a, Ifi211, Ccer1, Acsl5, Clvs2, Fmc1, Bsx, H2-DMa, Stab2,
Entpd3, Atf7ip2, Esf1, Rad51d, Ppp1r3c, Scly, Farsa, Zfp943, Ccdc86, Pax9, Sec11a, Rbm43, Serpinf1, Serpinh1, Or2ag2b, Klhdc1, Cryl1, Mrpl3, Nrsn1, Asb17, Tmem167b, Sgcd, Mis18bp1, Sertad3, Cend1,
Wnt16, Zic4, Ankrd52, Nfyc, Rhbdl3, Rraga, Lyz1, Birc6, Gm10797, Cavin2, Fat1, Has3, Lig1, Zup1, Plaa, Gosr2, Zfp1004, Kcnq2, Trim75, 3300002I08Rik, Tnpo3, Fam8a1, Tmem87b, Vps8, Wnt7b,
Atp1b2, Ankrd33b, Get4, Lsm11, Tpmt, Wdr11, Clpsl2, Tada3, B4galnt1, Shmt2, Rictor, Ankrd65, Smim14, Cln3, Or5d45, Bclaf3, Atp8a2, Crb3, Sh3tc2, Wfdc13, Mthfs, Cers3, Nde1, Dcaf12l2, Znhit6,
Ptpn22, Fam47e, Slc16a12, Peg3, Usp31, Pih1d1, Kdm4a, Mmgt1, Prokr2, Tmem45b, Clstn1, Aqr, Nelfa, Gtf2a2, Cst6, Tgs1, Nf2, Ccdc34, Galnt9, Cacna2d4, Tcfl5, Gm5444, Plcg1, Ces1d, Mrps17,
Kbtbd13, Stx7, Trim3, Pdcd1, Zcchc4, Usp13, Abtb3, Casr, Rhbdd3, Dchs1, Frg1, Rfc5, Clint1, Ncam1, Zfp704, Serpina3k, Pea15a, Elp2, Atrip, Gdf15, Arf4, Isoc2a, Kctd5, Fhip2b, Mfsd1,
Cfh, Sh3kbp1, Kctd18, Znrf1, Nxf1, Tnfrsf8, Clec4a1, Pde7b, Smchd1, Obscn, Nudt19, Hspe1, Neil3, Tlr8, Krtap19-9b, Iqcf3, Inka2, Pde6d, Ccdc9b, Ceacam19, Tradd, Popdc3, Tigd5, Has1, Papolb,
Adgre1, Thrb, Gpr176, Wdr19, Krt32, Usp3, Hspbp1, Svs4, Olr1, Garin4, Cntn1, Cacna1g, Inca1, Gpr63, Slc2a13, Zmynd19, Gfm2, Slc2a8, Ccdc28a, Atg16l2, Tbc1d20, Clec12a, Zfp442, Gid8, Fgg,
Tmed9, Cplane1, Gpsm3, Phf8, Ccdc148, Schip1, Gm10521, Agbl4, Plpp1, Cadps2, Sh2d3c, Ttc27, Wdr48, Faxdc2, Cmc4, AA474408, Serf2, Dmc1, Arnt, Rhbdl2, 4933424G06Rik, Wtip, Prdx5, Tyw1, Exosc3,
Ncoa6, Zfp748, Nkx6-2, Ccne1, Tmed10, Stap1, Prodh2, Lrcol1, Fam135a, Ncf2, Cyp2c69, 2200002J24Rik, Sike1, Actn2, 9830107B12Rik, Ankrd11, Skor1, Pax2, Zfp772, Rcan1, Cep152, Aftph, Mex3b, Topaz1, Atp9b,
Igkv8-30, Fbxo34, Pirb, Zdhhc9, Pla2g12a, Bsnd, Tbl2, Jmjd1c, Plch2, Tmem229a, Tmpo, Depdc7, Ikbkg, Ntm, Atg4b, Nsun2, Tecpr1, Lrrc30, Gigyf2, Trim80, Gnl2, Pappa2, Samm50, Gnai1, Tepsin,
Sec24c, Alox12e, Plch1, Cyp1b1, Wnt5b, Rufy4, Omp, Mon2, Acadvl, Npm3, H2-M5, Spata31e5, Kif23, Esrra, Sppl2a, Masp1, Zfp46, Tubb2b, Efcab7, Trarg1, Arhgap36, Eif2b3, Ramp2, Or4d5, Glyctk,
Ppargc1b, Gm21958, 4930469K13Rik, Kdm5c, Fbxo33, Zfp189, Thbd, Smarcal1, Acsbg2, Prdm9, Nipsnap3b, Amd1, Serf1, Flvcr1, Mrpl40, Pole3, Htra3, Serpinb9d, Tmem263, Cdyl, Adnp, Odf1, Seh1l, Adgrf3, Hjv,
Extl2, Magi2, Dlg4, Mgme1, Vstm5, Rgs9, Nol3, Trim39, Bend6, Pfdn4, Fn1, 6430550D23Rik, Serpina3m, Itfg2, Gm10549, Entrep1, Spag6, Stk33, Gm13889, Trpa1, Fpgs, Aanat, Prr29, Uba5, Esyt2,
Ldah, Hspb9, Psma4, Katnal2, Mark4, Ptprf, Slc25a20, Mical2, Nucks1, Dcaf10, Gm20695, Htra2, Nppa, Enox2, Fam3a, F7, L3hypdh, Tufm, Cdc42ep3, Prss21, Padi3, Arhgap20, Kank2, Gm11627, Adamts8,
Srrm4, Clpp, Tbc1d8b, Uqcrh, Samd8, Capn9, Speer4c2, Abcg4, Efcab12, Gm21886, Mid1, Btnl9, Gtf3c6, Snx17, Fcgr4, Prrt1, Ccdc85c, Vwc2, Rasgrp1, Sox5, Pilrb1, Pex12, Ghitm, Rdh13, Wdr1,
Ap5z1, Srrm1, Kansl2, Wif1, Klf16, Ppp1r3b, Elk4, Ankrd45, Myh10, Clec3b, Mb21d2, Pithd1, Coil, Ptprt, Sc5d, Dynlt4, Ccdc69, Zfp507, Rgs10, Trpm1, Slmap, Marchf8, Iftap, Gm20503, Parp4,
Cyb5r3, Trmt13, Zkscan7, Kcne5, Zc3hc1, Cpxcr1, Nod1, Mtfr1l, Ano2, Akr1cl, Or7g16, Pbxip1, Krt20, Fgfrl1, Ccser1, Stk17b, Ido2, Aatf, Zfp874a, Msi2, Btg4, B4gat1, 4930550C14Rik, Tnip3, Tefm,
Mamdc2, Camta2, Il1rap, Samtor, Pik3ca, Rab6b, Ubr4, Zfp318, Sema4f, Arl6ip5, Agtr1b, Sgo2, Ccndbp1, Ndufaf2, Ccl1, Rit1, Drc3, Psme2, Pcm1, Ct47, Clhc1, Nktr, Pgls, Edn1, Rlim,
Cnnm4, Or4s2, Zfp12, Als2cl, Zcwpw1, Vegfa, Slc2a12, Olfml2b, Zfp612, Ppp1r8, Cspg5, Stx1a, Adk, Hars1, Rapgefl1, Nfyb, Rps4x, Wscd2, Fkbp1b, Dpp6, Or4p18, Zkscan16, Cldn23, Zfp661, Ccdc169,
Cep95, Cnot1, Cldn24, Gja8, Vwa5b2, Ceacam3, Zfp61, Fbxo22, Hsd17b2, Amz2, Dpy19l4, Bop1, Gm9776, Cenpn, Zfp994, Zfp384, Kitl, Tgif2, Dxo, Cpsf4l, Rpl37a, Lgr4, Rapgef6, Pdzd8, Msx3,
Tmem208, Btbd9, Pacs1, Fam193a, Zbtb40, Timm23, Vwce, Rad17, Nags, Nup58, Eif3i, Tmc5, Adora1, Txndc9, Tcp11l1, Ak2, Adamts3, Pitx3, Ajuba, Sox30, Cadm2, Cnih1, Tmem115, Ntrk1, Hic1,
Bpifb2, Mrps26, Pclo, Jmy, Bdp1, Kdg4, Tiprl, Nit2, Papss1, A830031A19Rik, Igkv4-70, Inmt, Magel2, Birc3, Rps6kc1, Psmb2, Nkain1, Fam170a, Ethe1, Vmn2r24, Cox8c, 4933415A04Rik, Lce1k, Nodal, Cav3,
Igf2r, Dipk2b, Sult1c2, Ugt2b37, Akap12, Tubgcp3, Mlxip, Mlana, Zfp518a, Sqle, Crem, Chst12, Gm5150, Bnip3l, Smim13, Tpcn2, Vamp5, Dagla, H60b, Sack1d, Czib, Zfp110, Nipsnap1, Nova1, Scn4a,
Traf2, Ttc7b, Slc35e3, Frmd5, Zfp780b, Adipor2, Emd, Acp5, Pcbp3, Son, Med22, Sh3tc1, Celf3, Ccdc90b, Glra1, F930015N05Rik, Arhgef40, Ppm1j, Ikzf3, Samd5, Tmem135, Fam98c, Magee1, Rgs11, Zfp930,
Ddit3, Plekha2, Pias4, Lrrc59, Ube2m, Alg11, Gm10271, Efna5, Grm2, Tex22, Ddx55, Efhc2, Kdm4d, Pcdh20, Gnpnat1, Hadha, Alkbh4, Endov, Fam217b, Plekha8, Asl, Hhip, Bdh1, Ngp, Cnot9,
Cnpy4, Csdc2, Psmb8, Antxr1, H2az1, Camta1, Puf60, Abca1, Dhh, Dppa5a, Eif4g2, Abca4, Cpne2, Samd13, Clec12b, Or1m1, Tmem176b, Stxbp5, Galnt1, Slc35e2, Or10q1, Cox14, Snx10, Ccnq, Gstm4,
Foxo6, Mcoln3, Dctd, Armh2, Srp14, Rab24, Pycr2, Fgf8, Maskbp3, Ppp1r16a, Cks1b, Rab15, Nagpa, Calr4, Ppa1, Zfp319, Bnc2, Sh2d1b1, Slc38a1, Psmb7, Ubc, Tgfb2, Spata33, Rbm4b, Ifitm3,
Septin4, Rhoj, Med16, Cenpq, Wfs1, Gspt2, Trappc13, Chmp1a, Lrch2, Sox4, Vnn1, Tnfrsf1b, Ttc39d, Plcb2, Spg11, Arrdc2, Tasor, Actr1a, Batf2, Il23a, Rdh9, Zfp316, Zfp871, Ndst2, Cyp4f40,
Gm4952, Dnajc15, Hdhd3, Smc5, Cntfr, C1qtnf2, Itga10, Papolg, Akt3, Ndufv3, Klhl36, AB124611, Zfp933, Adi1, Ntng2, Syngr4, Tnfrsf18, Col3a1, Rbmx2, Fam168b, Eif4a3, Fmo3, Tex12, Slc5a5, Haus8,
Trmt2b, Pde1b, Coq8a, Trim31, Rap1gap, Ovgp1, Gdf7, Rps15a, Rnf216, Pigm, Sox8, Gm43302, Kcnj13, Mrpl1, Glg1, Asxl2, Alg6, Acsf2, Elovl2, Kcnh3, A330017A19Rik, Zfp160, Rab43, Ficd, Pde11a,
Syt6, Psmc4, Cfap251, Ap5s1, Mllt6, H2al3, Psmd12, U2af2, Cmklr2, Col27a1, Lag3, Ephb1, Lrif1, Catsperh, Srd5a2, Rpl27, Snorc, Eln, Rps19bp1, Or10ad1b, Mims1, Marf1, Gpr183, Mboat1, Pkd1l3,
Ap1m1, Xkr7, Mafk, Fbxw5, Mospd2, Kdsr, Grin2c, Adarb1, Pon1, Pld5, Bin2, Zfp366, Epb41l2, A430033K04Rik, Cpt1a, Kif4, Capns1, Tmcc3, Cdc16, Ptprg, Slc33a2, S1pr3, Ppfibp1, Arsg, Mtg2,
Kdm3b, Tbcel, H2ac1, Wdr95, Nusap1, Fsip2, Lcmt1, Mmp7, Heatr5b, Plxnb1, Mars2, Epb41, Gm38303, Sumo3, Vps26b, Cimip2a, Gm11096, Nkpd1, Gm42420, Mpi, Tmem184b, E030018B13Rik, Zfp275, Ercc5, Pdik1l,
Adamts19, Psmc6, Obp2a, Pde1a, Omd, Tcl1b2, Htr5b, Enpp5, Gm4847, H2-T3, Cldn17, BC024139, Gm7008, Pask, Extl3, Naa35, Hmgn5, Cxcr5, Treml1, Lama3, Tmem63c, Ppcdc, Dnmt3b, Cep41, Fkbp8,
Cep57l1, Prx, Nfatc4, Gm14496, Fgf10, Usp16, Agmo, Pias2, Ugt1a9, Ccdc150, Zxdc, Dmxl2, Serp1, B2m, Klk1b26, Zcchc10, Tdpoz2, Exosc1, Sphk2, Maged1, Vsig10l, Ccdc88b, Crtc3, Plppr4, Dnajc5,
Rspo2, Yipf1, Igsf8, Prpf38a, Med19, Spty2d1, Inpp4b, Plek2, Ppip5k1, Mitf, Smim8, Asb1, Pcdhgc3, Bcar3, Umad1, Mapk1, Dnajc4, Plce1, Dazap2, Ms4a6b, Cyp39a1, Coprs, Susd4, Fkbp4, B9d2,
Mixl1, Adam1b, Hpgd, Fam13b, Shc3, Klk1b22, Sec61g, Atp1a4, Mphosph9, Angptl8, Cda, Alpk1, Ints5, Frs2, Ramp3, Gcnt1, Snrpd3, Krtap3-1, Nhlrc3, Pcdhb12, Prss12, Gpr75, Rnf157, Pdlim2, C1qc,
Zfp867, Ripk4, Nr2c2ap, Map1s, Myh9, Ccnk, Sox17, Mboat2, Thbs2, Abcb11, Tunar, Ssr1, Fscn2, Znrf2, Mak, Tsr1, Scara3, Pgk1, Cpq, Myoz3, Pdzrn3, Washc1, Abca6, Map3k12, Esrrb,
Or52n20, Zfp605, Enthd1, Exoc3l4, Tll1, Uba2, Arhgap33, Abt1, 5730596B20Rik, Pa2g4, Aym1, Mxd1, Asprv1, Ier2, Lrat, Irf2bp1, Pet100, Trpm6, Gm14305, Slc43a1, Unc119b, Edem1, Gm11037, Carns1, Or13c7,
Tmub1, Ppil6, Macrod1, Dctn6, Aifm1, Impact, Kash5, Epn2, Srebf2, Pgd, Abhd15, Gsg1l, Rabif, Kansl3, Fam131b, Slx9, Kpna1, Igfals, F13a1, Mgam, Rabgef1, Meig1, Diras1, Lck, Chrna10,
Tgm1, Snap91, Mest, Crnn, Htatsf1, Cd160, Acsbg1, Aldh1a7, Ifna4, Zw10, Tpgs1, Oprd1, Blvra, Rapgef3, Kit, Bud13, Alkbh8, Tnfrsf23, Trmt1, Lyrm9, Tmem131l, Rilpl2, Fxr2, Dbp, Lrrc8c,
Slc9a7, Irx3, Shroom2, Creb5, Tnfsf12, Clic3, Ncstn, Ffar2, Zfp575, Slc25a1, Gadd45b, Hsf2, Irf9, Fam50a, Tbc1d5, Mettl8, Sphk1, Aifm3, Ggnbp2, Il2ra, Aimp1, Ttll9, Zfp992, Gm10428, Bsdc1,
Gatb, Ntf3, Mccc1, Vma12, Marchf10, Rexo4, Cfap52, Ncoa2, Plb1, Crisp1, Ddt, Pagr1b, Mcoln2, Nfat5, Evx1, Gm4791, Mrps23, Ric8b, Acyp2, Sec13, Fut4, Atp5mf, Tmem114, Dnaaf8, Cers4,
Gm10032, Creb3l4, H6pd, Ccdc39, Dennd4b, H2-T23, Ggct, Cldn11, Zscan30, Pmf1, Lurap1l, Kcnh2, Krtap4-2, Meis2, Iigp1c, Rock1, Dohh, Prxl2a, Cdk8, Ctf2, Wac, Taok3, Fmn1, Atp6ap2, Vmn1r232,
Traj7, Zmynd8, Rpl29, Mov10, Gm20422, Elobl, P2rx5, Eapp, Galnt6, Nt5dc1, Syt13, Ccdc30, Ddo, Adipor1, Josd2, Tbcc, Ddx43, Atp6v0b, Atp11c, Dlg3, Erh, Armcx2, Erap1, Rxylt1, Gpr27,
Cd300lb, Fah, Slc6a3, Tmem25, Cd6, Cpe, Arhgef11, Ebpl, Pigg, Ptges2, Pgam1, Rnf149, Desi1, Cmtm4, Zhx3, Tbk1, Trim37, Bcl9l, Slc75a1, Cd209f, H2-Q10, Spata25, Dsel, Msx1, Prps2,
Endod1, Hook2, Zfp820, Rbm45, Adam9, Gab3, Arl13b, Tank, Gm44501, Defb26, Exoc1, Krtap4-27, Ktn1, Dip2b, Gcat, Boll, Ddx42, Ociad1, Ino80e, Apol7c, Parm1, Id2, Clec1b, Zfand5, Gigyf1,
Kcnj10, Rpl3, Slc25a32, Nras, Cep131, Tmem108, Mettl24, E030025P04Rik, Myh7b, Igfbp1, Irx4, Dtymk, Ddx1, Mad1l1, Ddr2, Ncbp2as2, Sult1c1, Myo1h, Arxes1, Tek, Ggt7, Nap1l2, Rnf20, Usf2, Pdcl2,
Gm29609, Lrrc3c, Prxl2b, Dhtkd1, Mrpl13, Tmem217b, Zbtb25, Cst3, Ube2f, Apmap, Mrps35, Prdm1, Cib2, Nat8, Fndc5, 2810408A11Rik, Ubl7, Trbv1, Rab36, Zscan21, Pdia4, Rpl7l1, Birc2, Ces5a, Frrs1,
Spp2, Frem1, Nom1, B3gnt5, Flvcr2, Prss39, Lefty2, Nelfe, Spin4, Immp1l, Smox, Vmn2r110, Cand2, Hhat, Cldn22, Rad51b, Plcxd1, Ermard, Fgr, Igfbp3, Il1a, Fbn1, Qrich1, Ccdc127, Rarg,
Gga2, Dnali1, Decr1, 1700109H08Rik, Wdr90, Gpat3, Gabarap, Pcbd1, Eva1b, Il19, Zcchc2, Eif2ak4, Prss30, Nps, Akna, Ddx41, Recql, Slc43a2, Bik, Fbxo7, Eif4e2, Wwp1, Hmcn1, Krt7, Ovol1,
Armc8, Rsph14, Rpl41, Hsd11b1, Cstf1, Spink12, Upk3a, Filip1, Wscd1, Acan, Mag, Snrnp70, Ogfod3, Rps2, Srr, Slc7a1, Slc45a3, Rgr, Anxa2, Pik3r3, Igsf3, Ighv8-2, Smagp, Asic3, Pcdhb1,
Traj12, Surf4, Styk1, Bpifa5, Krtap10-34, Rftn1, Foxa3, Sez6, Cndp1, Aga, Mob1b, Kxd1, Serpinb6b, Cdc23, Nat10, Naxd, Rps21, Ldlrad4, Kcp, Pex7, Apoc4, Hspa13, Sftpd, Med13l, Ak7,
Zfp84, Mast2, Cfhr2, Pcmt1, Optc, Cd300c2, Inppl1, Zfat, Rab20, Cpeb2, BC034090, Rnasek, Ano6, Lmnb2, Tmem205, Prmt8, Mcm2, C1d, Dcst1, Cbx1, Nol11, Ece1, Tbc1d30, Nutf2, Ccny,
Rab3d, Gucy1a1, Zbtb16, Tas2r117, Caln1, Csnk1g3, Scgn, Mmp27, Mx1, Slc60a1, Gtf2h2, Nphp3, Tas2r103, Qki, Dbnl, Exoc3, Pag1, Tia1, Hoxa6, Dnajc10, Mospd1, Ccdc186, Ism2, Spata1, Daam1,
B3galnt2, Slc25a15, Crkl, Ubxn7, Ptpn13, Cflar, Drc1, Stard6, Lrrc23, Marchf6, Ppp1r12a, Ccdc158, Gm10645, Lrig3, Hps4, Cpne4, Fam53b, Aoc1l2, Clip1, Hopx, Zfp553, Serping1, Osr1, Pou2af3, Scaf11,
Tead3, Slc10a1, S100pbp, Nlrx1, Gm10840, Dctn5, Dnajb12, Dusp26, Eif5a2, Gzmk, Pigb, Xk, Tmem191, Ppp4r2, Kctd17, Vps52, Vps72, Rps17, Efr3a, Trim71, Nr0b2, Sec16a, Pglyrp1, Tent5b, Tubgcp4,
Impa2, Ccdc175, Fgl1, Clu, Map1a, Rgs6, Rmc1, Siah1b, Casq2, Elavl4, Vti1b, Rptn, Tomm7, Tnk2, Art5, Ptgir, Pisd, Frmd3, Wsb1, Art4, Calml4, Cyb5r2, Meaf6, Psmd8, Gins3,
Rnf32, Mideas, 2010109A12Rik, Slc27a1, Zfp750, Cbr2, Or2ag1b, Abcc4, Stoml3, Zswim4, Selenbp1, Bax, Tef, Tmem126a, Atp7b, Sos1, Gm7276, Serbp1, Actrt3, Tamm41, Il17b, Arid5b, Ptger4, Kcnd2, Pds5b,
Mroh2a, Ak9, Dclre1a, Tpx2, Snai3, Lpgat1, Smcr8, Slc10a6, Magt1, Garem2, Prkch, Dyrk3, Clca2, Anp32b, Man1c1, Adra1d, Mycn, Poll, Klhl40, Gfral, Epha8, Glrp1, Nop2, Rpl36a, Sdha,
Ylpm1, Rps3a1, Ranbp6, Hsp90aa1, Cct7, Zfp639, Avp, Orm2, Itgal, Tsc22d1, Tmem38a, Asb7, Nucb2, Enpp4, Pstpip2, Lrp12, Pik3r5, Tgtp2, Slitrk2, Zfp68, Eif3k, Tesmin, Nppb, Nit1, Ilrun,
Coasy, Bora, Uap1, Igdcc3, Ndufv1, Zfp703, Cdx4, Ubald2, Pot1b, Tulp2, Tmed2, Ddx46, Kifap3, Rasl10b, Fsip1, Plekhs1, Eif1ad, F2rl3, Gm10837, Strada, Tmem170b, Lactb2, Tstd3, Dusp18, Tcof1,
Hdac6, Casz1, Nme8, Kcnk3, Cdh8, Ank3, Gjb1, Mrpl58, Nudt11, Ddah2, Gbgt1, Fblim1, Resf1, Polg, Ptprd, Rerg, Tex15, Snrpe, Ehd1, Wls, Hipk3, Gm16253, Acsm1, Musk, Fign,
Cdh6, Gpx4, Usp45, Acd, Snrnp48, Tbc1d22b, Mrpl51, Mul1, D130043K22Rik, Caml, Plgrkt, Mpnd, Efhd2, Dlst, Gnb1, Mepce, Spint1, Pthlh, Pkhd1, Alg8, Wars1, Rpn2, Isca2, Cnot8, Slco2b1,
Rbm6, Pomc, Galnt17, Zfp85, Arc, Gm3739, Cyp2d22, Vax1, Foxc1, Map4k3, Lekr1, Tmprss5, Yif1a, Lbh, Slc17a6, Cntn4, Tnfaip8l1, Prss42, Vipas39, Sema6a, Thumpd3, Usp20, Psmc1, Usp12, Pcnx2,
Tm2d2, Tpr, Cep78, Rtn4ip1, Sde2, Aif1, Ctrc, Ssbp1, Etnppl, Ndufb10, Adra2b, Or4a70, Nwd1, Klhl22, Brwd1, Crlf2, Or10ak11, Rprd1a, A830005F24Rik, Morn5, Rpl39, Thop1, Pjvk, Haus5, Ffar1,
Vegfb, Zfp334, Ipo5, Abhd12, Dnah9, Osbpl10, Cenpp, Magix, Lrrc52, Ssr3, Nipal2, Zbbx, Pccb, Sirt5, Idi1, Hmcn2, Sun1, Dpy19l3, Lrrc26, Or2t47, Nanos3, Iglv1, Serpina6, Enkur, Igkv4-57-1,
Pip5k1b, Tmem86a, Chchd4, Hsf2bp, Tlx2, Tcf24, Klhdc3, Npffr2, Tep1, Serpina3a, Skida1, Kcnh7, Rai1, Abracl, Atp5mj, Ppif, Haao, Pheta2, Zcrb1, Barhl2, Depdc1a, Sox21, Zfp637, Amigo3, Bco2,
Lrp11, Otud7b, Idnk, Wdr26, Hsf4, Slc6a15, Pax6, Hmgn3, Cryab, Ccr4, Il1rapl1, Fosb, Armc3, Arhgef18, Timm10b, Rab33b, H60c, Foxc2, Memo1, Avl9, Rnf207, Cblb, Ccdc17, Treml4, Tmem89,
Sack1e, Trim23, Col19a1, Limch1, Ptms, Dna2, Anxa3, Rab10, Sh3pxd2b, Arl2, Pdgfb, Atp6v1g2, Epha3, Or8h9, Gm11175, Cybc1, Or52ad1, Ccdc3, Myo19, Hnrnpll, Dnah10, Mpc1, Golga7, Deptor, Gzmm,
Tbc1d21, Tas1r2, Akp3, Thap3, Krt222, Slc7a3, Xrn2, Mkx, Tas1r3, Trgc4, Pgbd5, Gpd1l, Pdp2, Gpn1, Pard3b, Ablim3, Zfp251, Pdzd4, Mgarp, Ncbp2, Wars2, Rab29, D930020B18Rik, Hacl2, Aldob,
Ms4a5, Rims3, Zfp655, Ifrd2, Mlh1, Amer2, Il1b, Ly6g2, Med14, Tas2r131, Lrpap1, Chrna4, Gnb4, Wwc1, Rhou, G430095P16Rik, Ctbp2, Papln, Matr3, Epha6, Fancd2os, Dhx37, Gsg1, Rac1, Sertad2,
Irf3, Csf3, Rasgrf2, Utp11, Cab39, Dram2, H2-K1, Rdh16f2, Ect2l, Smpd3, Ackr5, Nme6, Mt2, Wdfy4, Erp44, Gpc5, Wnt4, Itpr3, Slc25a5, Ndufs8, Ttc12, Gfer, Zfp27, Mrpl52, Krtap12-1,
Robo3, Nub1, Wdr83, Rgs16, Amn, Gpn2, Tnfrsf9, Abcg1, Dmpk, Hhipl2, Erv3, Fggy, Tex19.2, Fstl3, Slc6a4, Ccl17, Sp9, Cd2, Peli1, Polg2, Mettl6, Ngf, Cd300lg, Ccdc162, Rif1,
Plekha7, Itm2b, Nqo1, Mcm3ap, Nsrp1, Mcur1, Prl7a2, Odf2, Gramd1b, Gab2, Pdgfa, Notch4, Ilf3, Alkbh7, Usp39, Slc35g1, Taf7l2, Tal2, Prm1, Man2a1, Mkrn2os, Bhlhe41, Kcnb1, Gm4707, Cspg4b,
Sema3e, Fam162a, Csf2rb2, Tekt3, Stac3, Colec11, Cox8a, Nlrc3, Cnmd, Tnfrsf26, Rsl24d1, Apol8, Apon, Brinp2, Ola1, Stxbp2, Acsl6, Gpr179, Rhobtb2, Hmbox1, Usf1, Ube2d2a, Ccdc85b, Agtrap, Cd300c,
Aqp9, Gria1, Tbrg4, Arnt2, Fbxo43, Trip10, Sephs1, Rbbp4, Dhx29, Igsf9, Grn, Ptgs1, Vmn1r39, Peli2, Nolc1, Kti12, Or10ak8, Zscan29, Mrpl4, Kcnj11, Nrn1l, Lmtk3, Blzf1, Arl3, Trim44,
Dpm2, Sycp2l, Akap17b, Rhag, Gstm7, Cldn34c4, Gpld1, Sv2a, Zfp664, Egr1, Pafah1b2, Mtres1, Ptrhd1, Chchd7, Sh3rf1, Lrrc25, Vkorc1l1, Cox6a1, Ralgapa2, Tchhl1, Urb1, A2ml1, Tmem79, Gal, Lrrc46,
Smim11, Zdhhc18, Hnrnpl, Cyp46a1, Arf2, Cyp2d10, Tada1, Yju2, Rnf25, Col16a1, Blnk, Selenoo, Cetn3, Aqp7, Hsd17b10, Bfar, Ubb, Mtnr1b, Baiap2l1, 9130213A22Rik, Heatr9, Prrc2a, Zmat3, Tmem201, Etv5,
Mcmbp, Syngr1, Ang, Smco4, Ttc4, Rilp, Micall1, Gpr135, Ap1ar, Samd9l, C1ra, Phka1, Raf1, Krt19, Prkcd, Usb1, Pigf, Taf5, Taf1c, Spryd4, Ctnna3, Pou3f3, Mesp1, Mafg, Plek,
Taf9, Epc1, Gphr, Senp7, Zan, Dipk1b, Siglec15, Col20a1, Zbtb8os, Spindoc, Bhlhb9, Zfp874b, Sash1, Zbtb6, Pole2, Tmem121b, Rab34, Erlin2, Atp8b2, Sgms1, Elfn2, Mink1, Stk26, Fuom, Gm43738,
Col6a3, Bcl2a1c, Clock, Ptafr, Pank3, Ccr6, Zfp180, Sppl3, Mdh1b, Pxn, Ago1, Pten, Fmo4, Impdh2, Pfkp, Suz12, Slc9a3, Meiosin, Tmem65, Sorcs2, Lzic, Etl4, Dctn4, Plxna3, Adprm,
Evi5, Fgd3, Zbtb42, Uba7, Zfp811, Ltf, Sbk3, Dennd2a, Rasgef1b, Dok7, Exoc5, Mageb18, Setd2, Fam163b, Srp54a, Rad23b, Itm2c, Polr3f, Hdx, S1pr2, Pnpla2, Cyp2c39, Gm57858, Srgn, Ptprs,
Hacd2, Cab39l, H1f3, Pld2, Dhx57, Tlr1, Olig2, Cyp27b1, Ccl9, Mdm2, Scaf8, Lgals9, Glb1, Asf1b, Slc26a6, Prkca, Or2ag17, Ccnyl1, Tgm2, Tpi1, Il31ra, Mis18a, Gm10337, Ift140, Nsun5,
Spaca6, Nasp, Socs3, Slc16a3, Btn2a2, Edn3, Rpl7, Tnfsfm13, Sri, Nrsn2, Col11a2, Rpl18, Nid2, Endou, Tha1, Ccp110, Hif1an, Ap3d1, Dynlt1, Tmem101, Sgpp1, Dnajc1, Gmeb2, Scn8a, Sp100,
Blvrb, Srrm2, Hoxa5, Krtap31-3, Mmadhc, Acin1, Fbrsl1, Dcp2, Elf4, Dnaaf11, Slc22a22, Dach2, Myo18a, Fam219b, Wnt2b, Itih5, Slc9a5, Spin2c, Bzw2, Zfyve21, Parva, Slc38a4, Rbm39, Hhex, Mtcp1,
Rnaset2b, Cyp2c37, Lix1, Calhm2, Hpgds, Prpf40b, Stxbp1, Xylb, Esyt1, G3bp1, Zbtb8b, Mta1, 4930535I16Rik, Sptlc2, Abcg8, Or10d5, Tex13c2, Taf3, Eddm13, Slc5a10, Gm2974, Slc39a3, Dab2, Bbs10, Chac2,
Rab27b, Scarb1, Dnaja1, Tenm1, Ccna1, Zrsr2, Sox12, H2-Oa, Alkal1, Rps9, Ap1s2, Bst2, Scgb2b3, Pxylp1, Ints2, Csf2ra, Cpxm1, Slc15a4, Ccdc88a, Six2, Aptx, A130057D12Rik, Mctp1, Camp, Col22a1,
Glcci1, Prr5l, Snrpd2, Psrc1, Tbc1d14, Cep44, Eif1b, Tmem100, Adcyap1r1, Cdc42bpb, Crat, Atosb, Lkaaear1, Sardh, Zfp40, Krt31, Stx8, Lin28a, Sfr1, Gnaq, Casp16, Emc7, Eif1ad14, Fbxl6, Sigmar1,
Use1, Btaf1, Pi16, Piezo2, Tnfsf9, Pear1, Gscdt, Fbxl16, Npepps, Mrpl43, Pyroxd2, Xkr8, Ehbp1, Sptssb, Fam187b, Gba1, Coro2a, Otud5, Ppp1r11, Slc7a6, Parg, Wnk1, Nipa2, Nlgn3, Wbp11,
Cep170b, Rnf123, Layn, Rab35, Tmem128, Il31, Npc2, Crym, Eya3, Cpne3, Ccdc82, S100a9, Mrpl42, Slc22a8, Sft2d2, Pde12, Nrp2, Nectin2, Kantr, Slc26a4, Bltp3a, Efcab5, Rnf128, Noc4l, Rcc1l,
Zcchc7, Slc51a, Traj26, Rnft2, Mob3a, Stat3, Septin14, Kcnj15, Irf8, Larp6, Adgrf2, Rnasel, Cox7a2, Ctnnb1, Lgals4, Epha5, St3gal2, Bacc1, Adgrl4, Tsku, Homer2, Mea1, Ndufa8, Snx25, G2e3,
Uck1, Rpl3l, Gna11, Szrd1, Spg7, Axl, Plk3, Spag9, Gpkow, Aldh9a1, Gm10563, Rala, Klf8, Fam228a, Ctr9, Mtrex, Pex16, Ahcyl2, Sidt2, Edem3, Gm17324, Duoxa2, Glipr1l1, Ppat, Mif4gd,
Klhl29, Rpia, BC106179, Or2t44, Bhlha9, Elavl2, Zfp93, Ppp1ca, Gzmb, Ppp1r15a, Or6p1, Nuggc, Pom121, Msantd1, Snx27, Mapk10, Trmt11, Ecsit, Gcnt4, 4930544D05Rik, Sh3bgr, Peak1, Cd320, Ndel1, Gm3086,
Ocel1, Phf23, Hmgcr, Pkdcc, Slc9a9, Gm21969, Tdg, Tedc1, Ces1e, Prkcg, Hoxb2, Mt1, Cavin1, Cyp2w1, Tbc1d10b, Commd4, Zscan22, Akr1c14, Srpk1, Gm27021, Slc60a2b, Mcc, Gipc2, Tjp1, Ccl6,
Gcc1, Acot3, Arhgap23, Ldlrap1, Zfp597, Ift56, Anapc2, Tmem231, A130051J06Rik, Ido1, Fut2, Dusp9, Ctbp1, Atg2b, Tsg101, Cap2, Grem2, Pex1, Ccnd2, Prpsap1, Fhl2, Ppie, Nrxn2, Med13, Veph1,
Fra10ac1, Apoo, Fxn, Zfp976, Rab18, Myom2, Muc5ac, Isg20l2, Mtx1, Diablo, Fut1, Rpl10a, Ldhb, Csnk1e, Ipo9, Ly6h, Ints6l, Liph, Bcl9, Rps7, Ost4, Calhm5, Krt12, Gins4, Shld1,
Dync1h1, Slc12a6, Gabarapl1, Gjb5, Taf7, Rdh10, Clcn2, Atp5mk, Cpsf4, Nek2, Eng, Clec4a4, Slc35g2, Plag1, Atp5f1b, Ube2g2, Gca, Banp, Rasl2-9, Gm10308, Gm20458, Aplnr, Sult3a1, Or51l1, Cdh10,
Rapgef2, Ceacam15, Zfp423, Dnajc22, Kcnu1, Bbip1, Hipk4, Bmper, Mims2, Chac1, Tmem42, Ttc9c, Cdh20, Gm10406, Aldh3a2, Ltbp4, Pskh1, Gm21903, Rps6kb2, 2610318N02Rik, Tmprss7, Cyc1, Hmgb2, Slc25a42, Magea10,
Adgra2, Spink4, Ifitm10, Pip4p2, Scyl2, Lrrfip2, A930009A15Rik, Ggt1, Gkn3, Eif1ad10, Adam33, Timm17b, Slc27a6, Kcnk9, Dio2, Slc22a3, Phldb1, Bcdin3d, Tgfb3, Acat1, Cd8b1, Arx, Strit1, Kiz, Fmo2,
Mipep, Cyp20a1, Zfp39, Sprn, Ccdc167, Hspb8, Acadsb, Utp4, Rangap1, Wnt7a, 1700069L16Rik, Zfp518b, Supt5, Vmn1r210, Cdc26, Ranbp9, Cdadc1, Praf2, Vmn1r85, Smtnl2, Sirpb1c, Arhgap15, Cimip3, Tmem171, Ccdc25,
Srsf5, Pdss1, Cmtm2a, Akap6, Ankar, Map3k7, G6pdx, Nisch, Rtp1, Oas3, Or4f14b, R3hcc1, Pmpca, Mettl17, Sass6, Noxred1, Pex19, Ttll10, Trpv5, Ccl3, Btbd2, Rbpjl, Jaml, Fus, Gpr39,
Wipi1, Glra2, Acap3, Gpr33, Commd1b, Ipo8, Mdp1, Lmod1, Cep250, Urah, Aen, Dbf4, Ccnl2, Zfp212, Maged2, Morc4, Myadm, Sgtb, Kctd1, Zfp956, Oprl1, Eif4ebp3, Dcbld1, Dock10, Dcbld2,
Speg, Khnyn, Ttll5, Sp2, Noct, Donson, Spmip8, Emcn, Or8k32, Scd3, Aco2, Tex14, Tmed1, Clec5a, Emx1, Zdhhc20, Nipal1, Zfp1006, Prh1, Crxos, Tcaf1, Fkbp5, Tmem95, Psen2, Cdhr1,
Ripor1, Dnah7a, Kif5b, Trappc3, Srgap1, Zfc3h1, Gstt1, Or2l13, Frmd4b, Elmo1, Nabp2, Or5p54, Eif2b1, Sfrp5, Dnajc3, Inhbe, Ttc32, Mbtps2, Klf4, Htra4, Ctxn1, Pnpla8, Esp6, Ercc2, Ctdp1,
Gprin2, Gnl1, Dbil5, Zfp853, Taar8b, Ak8, Plekhh1, Gsdme, Slc1a5, Wdr91, Btbd10, Ier3, Enox1, Wfdc21, Rsbn1l, Mrpl39, Ctnna1, Psmd14, Apool, 1700001O22Rik, Ppcs, Zfand3, Micu1, Gnmt, Hey2,
Nop53, Cops7a, Itgav, Eif3f, Agtpbp1, Mcm6, Crbn, Dock3, Chkb, Mreg, Krt8, Rpp14, Tshr, Mndal, Dennd1c, Hpdl, Ccdc85a, Gnat3, Eif4a1, Nemf, Ivl, Mcf2l, Grap2, Nlrp9c, Adam12,
Sdsl, S100a11, Tssc4, Emilin1, Eno3, 1500011B03Rik, Gjb3, Them4, Efcab8, H2-T13, Clmn, Podnl1, Sephs2, Mpp3, Nbas, Mgat2, Or51i2, Cyp2r1, Tmem52b, Cldn18, Atp9a, Ubl4a, Cxcr4, Oaz1, Lsm2,
Bmp4, Pik3r2, Tmem170, Pam, Gse1, Tsfm, Inpp5e, Faap20, Lmo7, C2cd5, Erc2, Agps, Tgfb1, A930002H24Rik, Mospd3, Kctd14, Clec4a2, Usp33, Gtf2b, Arsa, Rhot1, Vat1l, P2rx6, Pip4k2b, Rgs9bp,
Col18a1, Pias1, Zbtb34, Nfix, 2310009B15Rik, Hcls1, Fam43b, Zfp707, Eif3m, Clec10a, Chmp2a, Ntrk2, Ythdf3, Stra6, Maip1, Ero1b, Ush1g, Gm13030, Aktip, Il4i1, Kat2b, Gm10644, Mbl1, Sco1, Spaar,
Eeig2, Tmem184a, Gprin3, Pigh, Txnrd2, Nup37, Igf2, Abhd4, Pramel51, Rpgrip1, Med9, Plekhf1, Mtnd4l, Srsf6, Hap1, Serpina3c, Wfdc2, Sgcb, Dmrt3, Ccnf, Insig1, Ankle1, Copg2, Pou6f2, Olfm3,
Zdhhc5, Rps29, Mymx, Ppm1f, Stk11ip, Cenpi, Dexi, Perm1, Slc25a23, Lrp6, Fbln1, Pot1a, Elf1, Lage3, Camk4, Psenen, Os9, Srd5a1, Kif12, Gpaa1, Lin54, Dennd2c, Lpar2, Zfp764l1, Ppp1r3g,
Ifit3, Ttc5, Spata17, Agbl5, Cyp3a59, Garnl3, Rbm48, 6430548M08Rik, B230104I21Rik, Mrgprh, Kat6b, Nhp2, Tcf15, Cers5, Ikzf2, Gabra5, Mcmdc2, Isca1, Dgki, Olfr301, Homer1, Dok1, Pcsk2, Prr3, Frk,
Tmeff1, Pdk4, Pdcd6ip, Slc5a8, Hnrnpm, Zfp94, Guca1a, Ctdsp2, Lcor, Ptx3, Vxn, Rcl1, Gas2l1, Apeh, Anks1, Cdh5, Dpp4, Atm, 4930442H23Rik, A4galt, Trappc3l, Cd300a, Hsd17b11, Hmces, Or52ac1,
Vps35, Faah, Pin4, Ppp1r21, Dnajb6, Hpcal1, Adck1, Pals1, Ash2l, Fam241a, Hic2, Or51k1, Tom1, Naaladl1, Psmb10, Aopep, Cad, Phf19, Gm6812, Rdh11, Pgk2, Clca1, Ofd1, Krtap3-2, Zc3hav1,
Ppp3r1, Hpx, Vps35l, Trnau1ap, Prdm5, Fhl5, Cnpy1, Fcgr2b, Ccdc152, Neil2, Dmbx1, Pip4k2a, Arf5, Ssr4, Dmrt2, Zfp791, Rln3, Shank3, Arrb2, Unc5b, Sorbs2, Irf2bp2, Rabep2, Ighv3-8, Sult1e1,
Ptprcap, Or4a2, Casp9, Oas1b, Lpin1, Myrf, Cetn1, Zfp362, C3, Smim7, Vdac2, Rhox11, Nes, 4931422A03Rik, Ddrgk1, Pdpn, Chrna9, Ciao3, Cstdc6, A930003A15Rik, Dnase1l3, Zc3h7b, Pycr1, Tph1, Elp4,
Gm17455, Hyal5, Col6a6, Crocc2, Etv3, 2310057M21Rik, Hs2st1, Abi2, Gm11032, Vamp4, Uchl4, Erbb4, Atp8b5, Togaram2, Tuba1a, Nnt, BC024978, Ube2l3, Serpinb2, Ccdc141, Morn4, Syt3, Ppm1g, Slc41a3, Or3a1d,
3110070M22Rik, Dot1l, Trim63, Fer1l6, Tmed8, Eif4e1b, Spry2, Fmo1, Nxn, Il10, Fgb, Sobp, Lamtor1, Plpp7, Pigo, She, Gm14548, Cdh4, Atp6v1h, Acadl, Rrs1, Usp51, Ccdc163, Igkc, Gm28051,
Zfp112, Cdcp1, Plekhf2, Cfap206, Gucd1, Gm17604, Pnkd, Slc22a20, Sesn1, Vmn2r71, Ly75, Mtcl3, Rdh7, Cpb2, Or2t6, Bcl2a1d, Spef1l, Ntn4, Tmem91, Ldb1, Gm11060, Csf1r, Sdr39u1, Lrrc10b, Smarcd2,
Me2, Ak6, Kifc1, Kdm5d, Arhgef38, Ier5l, Rbm12, Cfap74, Kif15, Mrps6, Trip12, Prr11, Rps3, Sdf2, Tbc1d32, Zfp287, Map3k3, Pbx1, Fbxo42, Gm11027, Grin2a, Zfp2, Igkv3-2, C2cd4d, Slc24a5,
Gemin5, Pcif1, Gm5111, Setd1a, Gda, H2ac11, Sstr3, Siva1, Stk11, Sgk2, Slc40a1, Marchf1, Fmnl2, Taf11, Tex16, Muc15, Slc27a5, Vmn1r78, Mavs, Trpm2, S100a4, Ntsr1, Gpt2, Klhl20, Rbm3,
Ift70a2, Chmp7, Mtss1, Tnfrsf12a, Rps6, Ankrd44, Tmem167, Il17ra, Zfpm2, Tmem98, Coro1b, Ttc39b, Ercc3, Trip4, Gm9949, Xntrpc, Slc16a1, Gdf10, Slco1a6, Card11, Kctd9, Fech, Chrnb1, Arrb1, Lama5,
Dscc1, Pml, Slc16a14, Arsk, Retreg2, Coro7, Tox3, Fam219a, Krt39, H2-Q7, Defb1, Ltbr, Hook1, Cavin4, Cyb561d2, Zfp414, Htr3b, Rpl27a, Pak4, Fbl, Zscan20, Mtmr10, Mettl9, Oacyl, Xpnpep1,
Parl, B4galt2, Atp6v0d1, Immt, Gpr101, Tmcc2, Slc17a8, Tmem177, Uba6, Kcnn2, Hao2, Zfp455, Hmgcs2, Mbp, Rbmx, Nfkbie, Ttll12, Myh14, Abcf3, Pcna, Arf3, Atp6v1e1, Palm, Adamts15, Mtmr3,
Atg4c, Nabp1, Tnnc1, Eno1, Xndc1, Ppp2r3d, Prickle3, Bap1, Cmas, Pitpnb, Grep1, Gpx3, Gon7, Parvb, Qdpr, Prex2, Rtca, Map3k9, Bmp7, Sec14l2, Pex11b, Snx8, Slc67a2, Dph5, Tax1bp3,
BC051019, Pdyn, Pcyt2, Kif5a, Rpl23a, Boc, Eva1c, Angptl4, Or9s27, Zfp395, Braf, Tbp, Mogs, Col14a1, Heatr3, Trib3, Gfi1b, Gbp8, Uchl1, Laptm5, Mfge8, Cep55, LTO1, Hexim1, Cdca4,
Fancc, Col5a3, Gtf2f2, Borcs6, Drap1, Uox, Atp13a4, Pfn4, Dck, Ctnnd1, Gm12185, Tle2, Vcpkmt, Naa11, Lbhd2, Nsg1, Rsph6a, Efcab6, Lax1, Dcaf12, Pnlip, Dda1, Bad, Apcs, Evl,
Acp6, Atp8b4, Meiob, Ptgfr, Frem3, Il9r, Raver2, Agtr2, Ndrg3, Idh1, Zfp800, Stom, M1ap, Trim47, Trim9, Kng2, Mtg1, Mageb3, Nrf1, 1700064H15Rik, Slpi, Fmnl3, Slc5a4a, Parp2, Gxylt1,
2610008E11Rik, Slc1a7, Chrna7, Apoa1, Spdef, Tyro3, Gm6899, Gns, Uspl1, Arl9, N4bp2l2, Suv39h1, Fxyd3, S1pr5, 1700028J19Rik, Gtf2i, Slc22a14, Cep76, Fzd1, Crygn, Foxi2, Scg2, Samd10, Gtpbp1, Cd68,
Golga2, Klhdc8a, Sympk, Itpr2, Aggf1, Hykk, Wwp2, Has2, Gmps, Or6b2, Colgalt2, Muc3a, Elmod3, Tubg2, Ptges3, Nubp2, Shisa4, Chchd2l2, Clec4a3, Tfb1m, Rnf141, Virma, Serpinb6a, Dcaf7, Pitpnm2,
Itgb5, Polr1a, Rigi, Cbln1, Babam2, Acp7, Lrrc36, Rab8a, Scn2a, Mgat4e, Erich4, Ankrd26, Zdhhc1, Sav1, Oxtr, Ubxn8, Bbs4, Hmgxb4, Nnat, Trabd, Ropn1, Trav12-2, Hpcal4, Prkaca, Focad,
Fcer1a, Tmod2, Myc, Aspdh, Angptl1, Dgkb, Zfp207, Ano8, Cebpe, Parp8, Nme1, Timm13, Nup88, Jag1, Pan2, Rnf167, Meak7, Npc1, Pcdhb3, Bex4, Cfb, C2cd2, Cetn4, Gm16181, Lpar6,
Trim30a, Higd1c, Loxl4, Tarbp2, Krt25, As3mt, Zfp629, Ferry3, Hsf5, Foxi3, Nlrp12, Khk, Rnaseh2b, Slc35d2, Lyplal1, Nphs2, Smad4, Stard7, Vmn1r198, Adh6b, Foxn2, Pcdh9, Prok2, Arl4c, Cpox,
Cxxc4, Tbxa2r, Fgfr2, Patl1, Igkv6-14, P4ha3, Ttl, Hyal4, Cacna1s, Faim, Rtn1, Gm28374, Plekha3, Fam237b, Efna2, Cd72, Abcc2, Mrpl9, Ccdc60, Tsnax, Nudt8, Id3, Fads2, 2310061I04Rik, Sbsn,
Tac4, Oma1, Fip1l1, Glp1r, Zfp609, Med1, Trp53inp2, Fam110b, Ddb1, Zfp809, Slc5a7, Srpx2, Ift57, Stxbp4, Daxx, Klhl31, Cdan1, Nrdc, Rab22a, Map4k5, Ctdspl, Fam170b, Psd, Ctsk, Adgrl3
